Organism: Canis lupus familiaris
Source: miRDB v6.0
Method: targets predicted by MirTarget, scored from 50 to 100; a score above 80 is most likely real

Predicted targets, score 80 to 90 (35):
- AK9 (adenylate kinase 9)
- AKR1B1 (aldo-keto reductase family 1 member B)
- ATG5 (autophagy related 5)
- ATRNL1 (attractin like 1)
- C34H3orf70 (chromosome 34 C3orf70 homolog)
- CGGBP1 (CGG triplet repeat binding protein 1)
- CH25H (cholesterol 25-hydroxylase)
- CTTNBP2NL (CTTNBP2 N-terminal like)
- CYTIP (cytohesin 1 interacting protein)
- DNAJB14 (DnaJ heat shock protein family (Hsp40) member B14)
- DNAJB4 (DnaJ heat shock protein family (Hsp40) member B4)
- DOP1A (DOP1 leucine zipper like protein A)
- EGR1 (early growth response 1)
- EMC1 (ER membrane protein complex subunit 1)
- ESR1 (estrogen receptor 1)
- LOC611835 (myotubularin-related protein 9-like)
- NIFK (nucleolar protein interacting with the FHA domain of MKI67)
- ORC5 (origin recognition complex subunit 5)
- PAK6 (p21 (RAC1) activated kinase 6)
- PAQR8 (progestin and adipoQ receptor family member 8)
- RAB39A (RAB39A, member RAS oncogene family)
- RHPN2 (rhophilin Rho GTPase binding protein 2)
- RPL21 (ribosomal protein L21)
- RPS3 (ribosomal protein S3)
- SLC16A1 (solute carrier family 16 member 1)
- SLC8A2 (solute carrier family 8 member A2)
- STAG2 (STAG2 cohesin complex component)
- TAF8 (TATA-box binding protein associated factor 8)
- TBP (TATA-box binding protein)
- TCIM (transcriptional and immune response regulator)
- THOC5 (THO complex subunit 5)
- U2SURP (U2 snRNP associated SURP domain containing)
- WBP1 (WW domain binding protein 1)
- ZNF572 (zinc finger protein 572)
- ZNF608 (zinc finger protein 608)

Predicted targets, score 90 to 100 (10):
C29H8orf34, DISC1, HSD3B2, MIGA1, MTX3, SPTSSB, TACC1, UBP1, ZNF185, ZNF613

Transcript models since retired from RefSeq, score 80 or more (58):
- XM_005626462
- XM_005615963
- XM_014114137
- XM_014118124
- XM_014118197
- XM_005621511
- XM_849201
- XM_014115528
- XM_014115525
- XM_014122728
- XM_533554
- XM_014111915
- XM_846459
- XM_547389
- XM_005641781
- XM_005627676
- XM_014110590
- XM_005641969
- XM_005630865
- XM_843629
- XM_014115529
- XM_005627347
- XM_014118644
- XM_005626356
- XM_014110681
- XM_014115526
- XM_532215
- XM_014107335
- XM_005625491
- XM_005627470
- XM_003640029
- XM_005638236
- XM_014122143
- XM_014106593
- XM_005635385
- XM_544163
- XM_014118180
- XM_005615522
- XM_003431647
- XM_005635386
- XM_005625490
- XM_014117997
- XM_545172
- XM_851860
- XM_005627563
- XM_005636422
- XM_014109174
- XM_014110334
- XM_014118643
- XM_014117686
- XM_005623010
- XM_005621512
- XM_005619419
- XM_014115530
- XM_005641974
- XM_005636421
- XM_005627704
- XM_005627471

microRNA: cfa-miR-8789
